# negative regulation of mitochondrial calcium ion concentration

Organism: Canis lupus familiaris
Source: Gene Ontology annotations
Aspect: biological process
Evidence codes: IBA biological aspect of ancestor; IEA electronic annotation

Any process that decreases the concentration of calcium ions in mitochondria.

Genes annotated directly (3):
- LETM1 (leucine zipper and EF-hand containing transmembrane protein 1): involved in, IEA
- MICU2 (mitochondrial calcium uptake 2): involved in, IEA
- FATE1 (fetal and adult testis expressed 1): involved in, IBA; IEA

Identifier: GO:0051562
Synonyms: mitochondrial calcium ion concentration reduction; reduction of calcium ion concentration in mitochondria; reduction of calcium ion concentration in mitochondrion; reduction of mitochondrial calcium ion concentration
Parent terms: is a mitochondrial calcium ion homeostasis
